Phenotype: Urogenital fistula
Species: Homo sapiens
Database: Human Phenotype Ontology gene annotations
Description: The presence of a fistula affecting the genitourinary system.
Identifier: HP:0100589
Parent terms: is a Abnormality of the genitourinary system
Child terms with annotated genes: Vaginal fistula (32); Bladder fistula (3); Perineal fistula (17); Urethral fistula (9); Rectal fistula (29)

Genes with this phenotype in their diseases (15):
- GREB1L (GREB1 like retinoic acid receptor coactivator): Renal agenesis, bilateral (ORPHA:1848, frequent)
- DLL3 (delta like canonical Notch ligand 3): Autosomal recessive spondylocostal dysostosis (ORPHA:2311, occasional)
- OCRL (OCRL inositol polyphosphate-5-phosphatase): Oculocerebrorenal syndrome of Lowe (ORPHA:534, occasional)
- ITGA8 (integrin subunit alpha 8): Renal agenesis, bilateral (ORPHA:1848, frequent)
- MESP2 (mesoderm posterior bHLH transcription factor 2): Autosomal recessive spondylocostal dysostosis (ORPHA:2311, occasional)
- LFNG (LFNG O-fucosylpeptide 3-beta-N-acetylglucosaminyltransferase): Autosomal recessive spondylocostal dysostosis (ORPHA:2311, occasional)
- RECQL4 (RecQ like helicase 4): Baller-Gerold syndrome (ORPHA:1225, occasional)
- RIPPLY2 (ripply transcriptional repressor 2): Autosomal recessive spondylocostal dysostosis (ORPHA:2311, occasional)
- RET (ret proto-oncogene): Renal agenesis, bilateral (ORPHA:1848, frequent)
- RNU12 (RNA, U12 small nuclear): Craniosynostosis-anal anomalies-porokeratosis syndrome (ORPHA:85199, very frequent)
- HES7 (hes family bHLH transcription factor 7): Autosomal recessive spondylocostal dysostosis (ORPHA:2311, occasional)
- WNT9B (Wnt family member 9B): Renal agenesis, bilateral (ORPHA:1848, frequent)
- FGF20 (fibroblast growth factor 20): Renal agenesis, bilateral (ORPHA:1848, frequent)
- GFRA1 (GDNF family receptor alpha 1): Renal agenesis, bilateral (ORPHA:1848, frequent)
- TBX6 (T-box transcription factor 6): Autosomal recessive spondylocostal dysostosis (ORPHA:2311, occasional)

Further genes annotated to more specific terms (46):
- PKP1 (plakophilin 1)
- CAPN15 (calpain 15)
- AMOTL1 (angiomotin like 1)
- DDB1 (damage specific DNA binding protein 1)
- DYNC2I1 (dynein 2 intermediate chain 1)
- ITGAV (integrin subunit alpha V)
- UBR1 (ubiquitin protein ligase E3 component n-recognin 1)
- DYNC2I2 (dynein 2 intermediate chain 2)
- SALL4 (spalt like transcription factor 4)
- HPS6 (HPS6 biogenesis of lysosomal organelles complex 2 subunit 3)
- KDM6A (lysine demethylase 6A)
- TGFB1 (transforming growth factor beta 1)
- ELF4 (E74 like ETS transcription factor 4)
- MKKS (MKKS centrosomal shuttling protein)
- IFT80 (intraflagellar transport 80)
- POLR1B (RNA polymerase I subunit B)
- TCTN3 (tectonic family member 3)
- CDK8 (cyclin dependent kinase 8)
- RPL17 (ribosomal protein L17)
- TCOF1 (treacle ribosome biogenesis factor 1)
- PI4KA (phosphatidylinositol 4-kinase alpha)
- FREM1 (FRAS1 related extracellular matrix 1)
- MNX1 (motor neuron and pancreas homeobox 1)
- NCF4 (neutrophil cytosolic factor 4)
- SYK (spleen associated tyrosine kinase)
- SALL1 (spalt like transcription factor 1)
- KIF7 (kinesin family member 7)
- WDR35 (WD repeat domain 35)
- CCNQ (cyclin Q)
- MED16 (mediator complex subunit 16)
- LONP1 (lon peptidase 1, mitochondrial)
- DACT1 (dishevelled binding antagonist of beta catenin 1)
- CACHD1 (cache domain containing 1)
- SLC35A2 (solute carrier family 35 member A2)
- JAK3 (Janus kinase 3)
- DYNC2H1 (dynein cytoplasmic 2 heavy chain 1)
- CD3G (CD3 gamma subunit of T-cell receptor complex)
- PIGN (phosphatidylinositol glycan anchor biosynthesis class N)
- KMT2D (lysine methyltransferase 2D)
- POLR1C (RNA polymerase I and III subunit C)
- SPINT2 (serine peptidase inhibitor, Kunitz type 2)
- IL10RB (interleukin 10 receptor subunit beta)
- POR (cytochrome p450 oxidoreductase)
- POLR1D (RNA polymerase I and III subunit D)
- MID1 (midline 1)
- DOCK2 (dedicator of cytokinesis 2)
